microRNA set: CCGCAGG
Species: Homo sapiens
Database: miEAA, miRBase Seed family mature

microRNAs (1):
hsa-miR-6886-5p
